# PI-3K cascade:FGFR1

Organism: Homo sapiens
Source: miEAA, miRPathDB Reactome mature

microRNAs (13):
- hsa-miR-302a-5p
- hsa-miR-448
- hsa-miR-433-3p
- hsa-miR-503-5p
- hsa-miR-622
- hsa-miR-4643
- hsa-miR-7109-3p
- hsa-miR-376c-3p
- hsa-miR-6826-5p
- hsa-miR-424-5p
- hsa-miR-140-5p
- hsa-miR-218-1-3p
- hsa-miR-548b-3p
